microRNA set: GO0001706 endoderm formation
Species: Homo sapiens
Database: miEAA, miRWalk GO mature

microRNAs (16):
hsa-miR-1-3p, hsa-miR-101-3p, hsa-miR-106b-5p, hsa-miR-122-5p, hsa-miR-124-3p, hsa-miR-148b-3p, hsa-miR-181a-5p, hsa-miR-200b-3p, hsa-miR-26b-5p, hsa-miR-27a-3p, hsa-miR-27b-3p, hsa-miR-29a-3p, hsa-miR-29b-3p, hsa-miR-31-5p, hsa-miR-335-5p, hsa-miR-34a-5p
